GO0048843 negative regulation of axon extension involved in axon guidance
Mus musculus, miEAA, miRWalk GO mature

microRNAs (7):
mmu-miR-96-5p, mmu-miR-206-3p, mmu-miR-200a-3p, mmu-miR-324-3p, mmu-miR-124-3p, mmu-miR-16-5p, mmu-miR-15a-5p
